# asparagine-tRNA ligase activity

Organism: Arabidopsis thaliana
Source: Gene Ontology annotations
Aspect: molecular function
Evidence codes: IBA biological aspect of ancestor; IEA electronic annotation; ISS sequence or structural similarity

Catalysis of the reaction: L-asparagine + ATP + tRNA(Asn) = AMP + Asn-tRNA(Asn) + diphosphate + 2 H+.

Genes annotated directly (5):
- SYNC3 (Class II aminoacyl-tRNA and biotin synthetases superfamily protein): enables, IEA; IBA
- SYNC1 (Class II aminoacyl-tRNA and biotin synthetases superfamily protein): enables, IEA; IBA
- NS1 (Class II aminoacyl-tRNA and biotin synthetases superfamily protein): enables, IEA; IBA; ISS PMID:9655910
- NS2 (asparaginyl-tRNA synthetase 2): enables, IEA; IBA; ISS PMID:9655910
- AT3G30770 (Eukaryotic aspartyl protease family protein): enables, IBA

Identifier: GO:0004816
Synonyms: asparaginyl-tRNA synthetase activity
Parent terms: is a aminoacyl-tRNA ligase activity
